G39446WN
Homo sapiens, Harmonizome dataset GlyGen Glycosylated Proteins

Link: https://glygen.org/glycan/G39446WN
Set type: glycan
Association: protein-ligand (chemical) associations curated from protein association studies
Measurement: association by literature curation

Genes (11):
- PITX3 (paired like homeodomain 3)
- C3 (complement C3)
- OSMR (oncostatin M receptor)
- A2M (alpha-2-macroglobulin)
- APOB (apolipoprotein B)
- IGHM (immunoglobulin heavy constant mu)
- ACE2 (angiotensin converting enzyme 2)
- APOD (apolipoprotein D)
- KMT2A (lysine methyltransferase 2A)
- FLT1 (fms related receptor tyrosine kinase 1)
- ORM1 (orosomucoid 1)
